Pseudo-Turner syndrome
Homo sapiens, Enrichr library Rare Diseases AutoRIF Gene Lists

Set type: genes associated with a disease
Resource: https://amp.pharm.mssm.edu/geneshot/

Genes (124):
A2ML1, ABR, ACR, ADM, AKT1, AMH, ANG, ARAF, ARC, BAD, BCR, BLM, BRAF, C2, CA1, CA2, CAST, CBL, CCL3, CD34, CD4, CDC42, CEBPA, CHAT, CIC,
CPTP, CR2, CSF3R, EGF, EGFR, ELK1, FAS, FGF2, FGFR1, FGFR3, FH, GAB1, GAL, GATA4, GH1, GHR, GHSR, GRB2, HGF, HP, HRAS, IGF1, IGF1R, IGF2, IGFALS,
IGFBP3, IGHD, IHH, INS, JAK2, KDR, KMT2D, KRAS, KY, LARS1, LMNA, LRP2, LZTR1, MAK, MAL, MALL, MAP2K1, MAP2K2, MAPK1, MARCO, MIP, MOK, MPZL1, MRAS, MSC,
MTOR, NF1, NF2, NKX2-5, NOTCH1, NRAS, OLIG2, PDGFRB, PIK3CA, PPP1CB, PRL, PTEN, PTH, PTPN1, PTPN11, RAC1, RAF1, RASA2, REN, RHO, RHOA, RIT1, RPL6, RPS4X, RRAS,
SACS, SH3BP2, SHOC2, SHOX, SOS1, SOS2, SPR, SPRED1, SPRY1, SRC, SRI, SRM, SRY, STAT3, STAT5B, TAT, TNF, TP53, TRH, TRIO, TYR, VDR, VEGFC, ZFY
